Organism: Gallus gallus
Source: miEAA, miRBase Seed family mature

microRNAs (1):
- gga-miR-143-5p

microRNA set: GUGCAGU
